# Zbtb42 (zinc finger and BTB domain containing 42)

Organism: Mus musculus
Source: DoRothEA, low-confidence levels D and E
Confidence scale: A (highest, curated) to E (lowest, predicted from motifs or co-expression)

Confidence E, positive mode of regulation (601):
1700088E04Rik, A130010J15Rik, Aacs, Aagab, Aar2, Abca3, Abhd11, Abhd12, Abt1, Acp2, Actl10, Adm2, Adprhl1, Adrm1, Aebp2, Afg3l2, Agpat2, Agpat3, Ahcy, AI661453, Aimp2, Akr1a1, Akt1, Alg1, Alg14,
Alg3, Alg5, Ankef1, Anxa11, Ap1b1, Ap1m1, Ap1m2, Ap1s1, Ap5b1, Ap5s1, Apeh, Apex1, Aph1a, Aprt, Araf, Arhgap35, Arhgef18, Armc5, Armc6, Arpc1a, Arpc5l, Arrdc1, Asb13, Ass1, Atg9a,
Atp13a2, Atp6ap1, Atp6v0d1, B3galt4, B3galt6, Bak1, Bap1, BC003965, Bcat2, Bcl7b, Bcr, Bend3, Bik, Bloc1s4, Bltp2, Brms1, Btbd9, C030006K11Rik, C1rl, Cacfd1, Cant1, Capn1, Cbx6, Ccdc71, Ccnyl1,
Cdc42ep2, Cenpb, Cep170b, Chchd5, Chd4, Chmp6, Chp1, Chpf2, Chst3, Chtf8, Ciapin1, Cinp, Cisd3, Clba1, Cldn23, Cldn3, Cldnd1, Cln6, Clp1, Clpp, Clptm1, Clptm1l, Cluh, Cmtm4, Cndp2,
Cnot11, Cnot6l, Coa7, Coasy, Coro1b, Cpt2, Cramp1, Crb3, Creb3, Crebrf, Crtc1, Ctdp1, Ctnnbip1, Ctsd, Cyb561d1, Cyb561d2, Cyb5r1, Cyc1, D17H6S53E, D630039A03Rik, Dab2ip, Dag1, Dcaf11, Dctpp1, Ddb1,
Ddr1, Ddx28, Ddx54, Dgcr2, Dhcr24, Dhcr7, Dhdds, Dhrs7b, Dnaaf5, Dnajb12, Dnajb4, Dnajc14, Dnajc30, Dnajc5, Dohh, Dok4, Dolk, Dolpp1, Dpm2, Dpp3, Dpp9, Dram1, Dsg2, Duoxa1, Dusp4,
Ebna1bp2, Echdc3, Eef2kmt, Efna4, Eid2, Eif4g1, Eif6, Elac2, Elk1, Elovl1, Ephb4, Epn1, Eprs1, Erg28, Esrra, Eva1a, Exosc4, Extl3, Fadd, Fam168b, Fam174c, Farsa, Fasn, Fbxl18, Fbxl8,
Fbxo41, Fbxw7, Fbxw9, Fen1, Fgfrl1, Ficd, Fitm2, Flot2, Foxa1, Foxp4, Frmd8, Furin, Fut1, Fzd8, G6pc3, Gabarapl1, Gale, Garin5a, Gemin7, Get3, Gipc1, Glrx5, Gltp, Gnb2, Gpaa1,
Gpc1, Gpr157, Gprin2, Grb2, Gsr, Gtf2f1, Gucd1, H6pd, Hgh1, Hipk2, Hlcs, Hmbs, Hmga1, Hmga1b, Hmox2, Hpdl, Hps6, Hs6st1, Hsd17b10, Ica1, Idh1, Ifrd1, Ifrd2, Imp3, Ints5,
Iqank1, Irak1, Irf2bpl, Jagn1, Jmjd4, Kcnc3, Kcnj11, Kcnk6, Kcnq1, Kctd2, Keap1, Kif13b, Kif1c, Klf13, Klhdc7a, Krt18, Krt8, Krtcap3, Lamtor1, Lancl2, Lcmt2, Leng9, Letm1, Lgalsl, Lman2,
Lrch2, Lrg1, Lrp10, Lrpap1, Lrrc47, Lsmem1, Lsr, Lypla2, Mad2l1bp, Magix, Mapkap1, Mapkapk3, Mars2, Marveld3, Mcat, Mcrs1, Med18, Megf8, Mettl13, Mettl2, Mgat2, Mgat4b, Micall1, Mief1, Mien1,
Mipep, Mlec, Mlst8, Mmab, Mocs3, Mon1b, Mpdu1, Mpv17l2, Mrm2, Mrpl14, Mrpl58, Mrps12, Mrps16, Mrps17, Mrps18b, Mrps23, Mrto4, Mtch2, Muc1, Mul1, Myd88, Myh14, N4bp2l1, Nacc1, Nacc2,
Naglu, Napb, Nat1, Nat2, Nat3, Ndst1, Ndufb9, Nectin1, Nectin2, Nek8, Neu1, Nf2, Nfic, Nfkbib, Nhlrc1, Nhsl3, Niban2, Nif3l1, Nlrx1, Noc2l, Nomo1, Nr2f6, Nsdhl, Nubp1, Nudt16l1,
Nudt18, Nudt22, Opa3, Oplah, Orai1, Orai2, Ormdl2, Ormdl3, P4hb, Paqr4, Pcnx3, Pcyt2, Pdxk, Peli3, Pes1, Pex10, Pex16, Pfas, Pgam5, Pgap6, Pgd, Phb1, Pheta2, Pi16, Pigs,
Pigw, Pitpna, Plekhh1, Plin3, Plin5, Plpp6, Pnrc1, Podxl2, Poldip2, Polr1a, Polr3b, Polr3h, Pomgnt1, Pop1, Ppcs, Ppm1g, Ppp1ca, Ppp1r26, Ppp4c, Ppp6r1, Prkcz, Prmt5, Prmt6, Prr15l, Prrg2,
Prxl2b, Psd4, Pskh1, Psmd2, Psmd3, Psmd8, Psme3, Ptpa, Ptpmt1, Ptpn3, Ptprf, Puf60, Pxmp4, Pycr3, Pym1, Qki, R3hcc1, Rab17, Rab1b, Rab3d, Rab43, Rab8b, Rap1gap, Rasef, Rasgrf2,
Rbm15b, Reep6, Repin1, Rgp1, Ric8a, Riox1, Rnf217, Rnf26, Rnpepl1, Rpl7l1, Rps6ka1, Rps6ka4, Rptor, Rpusd1, Rpusd2, Rtcb, Rtl6, Ruvbl2, Rxra, Sack1g, Sack1h, Sarnp, Scamp2, Scamp3, Scamp4,
Scap, Sec11c, Sec23b, Sec24c, Selenon, Sema4a, Sephs2, Serinc2, Sf3b4, Sfxn2, Sgpp2, Slc16a5, Slc1a5, Slc25a1, Slc25a10, Slc25a15, Slc25a3, Slc27a4, Slc33a2, Slc35a2, Slc35a4, Slc35b1, Slc35b2, Slc35c1, Slc35e1,
Slc35f6, Slc37a1, Slc38a12, Slc61a1, Slc7a1, Slc9a8, Smarca4, Smpdl3b, Smug1, Smyd5, Snhg4, Snx12, Snx8, Sowahb, Spcs1, Spsb2, Sptbn2, Sqor, Srebf2, Srpra, Ssna1, Ssu72, Stard7, Steap3, Stk16,
Stoml1, Stoml2, Stxbp2, Suv39h1, Syne4, Syngr2, Szrd1, Tada2b, Tada3, Tbc1d14, Tbc1d16, Tbcc, Tbl3, Tbrg4, Terf2ip, Tex261, Tex264, Tfcp2l1, Tfip11, Tgfbrap1, Them6, Tigd5, Timcc, Timm13, Tkt,
Tlcd1, Tlcd3a, Tm9sf1, Tmbim1, Tmed3, Tmed9, Tmem101, Tmem102, Tmem115, Tmem127, Tmem129, Tmem141, Tmem164, Tmem177, Tmem185b, Tmem198, Tmem203, Tmem208, Tmem222, Tmem223, Tmem238, Tmem250, Tmem53, Tmem9b, Tnfrsf1a,
Tor3a, Tor4a, Tprn, Traf7, Trappc4, Trib3, Trim35, Trub2, Tst, Ttbk2, Ttc39a, Ttll12, Tuba1c, Tubb2a, Tubb4b, Tubb6, Tubg1, Tufm, Tusc2, Twnk, Txndc11, Txndc17, Txndc9, Ube2b, Ubiad1,
Ubl4a, Ubtd1, Uck2, Ufsp1, Umps, Unc5b, Usp12, Usp22, Usp5, Utp3, Vac14, Vamp8, Vars1, Vps18, Vps25, Wbp1l, Wipi1, Wiz, Wsb2, Wwc1, Yipf1, Yipf2, Yipf3, Yju2, Ykt6,
Ythdc1, Zbed4, Zbtb10, Zbtb20, Zbtb22, Zbtb45, Zbtb47, Zbtb7a, Zbtb7b, Zdhhc12, Zdhhc16, Zdhhc24, Zdhhc4, Zdhhc5, Zeb1, Zfp469, Zfp553, Zfp629, Zfp654, Zfp689, Zfp763, Zfp853, Zfp956, Zfy1, Zfy2,
Znhit2
